Organism: Homo sapiens
Source: Harmonizome dataset Kinase Library Serine Threonine Kinome Atlas
Set type: kinase
Association: substrate-kinase associations from high-thorughput phosphoproteomics data
Measurement: protein phosphorylation by PSPA

Genes (100):
- INTS3 (integrator complex subunit 3)
- MCM2 (minichromosome maintenance complex component 2)
- PPP1R11 (protein phosphatase 1 regulatory inhibitor subunit 11)
- SYDE1 (synapse defective Rho GTPase activating protein 1)
- FIP1L1 (factor interacting with PAPOLA and CPSF1)
- MLXIP (MLX interacting protein)
- CEP68 (centrosomal protein 68)
- NPM1 (nucleophosmin 1)
- NPM3 (nucleophosmin/nucleoplasmin 3)
- SEPTIN7 (septin 7)
- RRN3 (RNA polymerase I transcription factor RRN3)
- NOL8 (nucleolar protein 8)
- HP1BP3 (heterochromatin protein 1 binding protein 3)
- VAMP4 (vesicle associated membrane protein 4)
- STK33 (serine/threonine kinase 33)
- EIF1AD (eukaryotic translation initiation factor 1A domain containing)
- HSP90B1 (heat shock protein 90 beta family member 1)
- U2SURP (U2 snRNP associated SURP domain containing)
- EHBP1L1 (EH domain binding protein 1 like 1)
- MTRES1 (mitochondrial transcription rescue factor 1)
- ASCC2 (activating signal cointegrator 1 complex subunit 2)
- RBM6 (RNA binding motif protein 6)
- RBM5 (RNA binding motif protein 5)
- MRE11 (MRE11 double strand break repair nuclease)
- RBBP6 (RB binding protein 6, ubiquitin ligase)
- CLNS1A (chloride nucleotide-sensitive channel 1A)
- TRIP12 (thyroid hormone receptor interactor 12)
- STIMATE (STIM activating enhancer)
- MCM3 (minichromosome maintenance complex component 3)
- STRN4 (striatin 4)
- PAF1 (PAF1 component of Paf1/RNA polymerase II complex)
- SF3B2 (splicing factor 3b subunit 2)
- STX1B (syntaxin 1B)
- UFL1 (UFM1 specific ligase 1)
- SEC63 (SEC63 protein translocation regulator)
- PRRC2A (proline rich coiled-coil 2A)
- THOC5 (THO complex subunit 5)
- EAPP (E2F associated phosphoprotein)
- RANBP3 (RAN binding protein 3)
- DNAJC2 (DnaJ heat shock protein family (Hsp40) member C2)
- NUCLEOLIN (nucleolin multifunctional protein)
- MLLT3 (MLLT3 super elongation complex subunit)
- TINF2 (TERF1 interacting nuclear factor 2)
- TELO2 (telomere maintenance 2)
- SMARCA4 (SWI/SNF related BAF chromatin remodeling complex subunit ATPase 4)
- CCDC97 (coiled-coil domain containing 97)
- SNRK (SNF related kinase)
- ARID4A (AT-rich interaction domain 4A)
- SF3A1 (splicing factor 3a subunit 1)
- ZCRB1 (zinc finger CCHC-type and RNA binding motif containing 1)
- FOXN3 (forkhead box N3)
- C19orf44 (chromosome 19 open reading frame 44)
- CEBPZ (CCAAT enhancer binding protein zeta)
- NIPBL (NIPBL cohesin loading factor)
- ISY1 (ISY1 spliceosome associated protein)
- PAXBP1 (PAX3 and PAX7 binding protein 1)
- SLC4A1AP (solute carrier family 4 member 1 adaptor protein)
- WDR44 (WD repeat domain 44)
- SFSWAP (splicing factor SWAP)
- MYBBP1A (MYB binding protein 1a)
- HDAC4 (histone deacetylase 4)
- TYSND1 (trypsin like peroxisomal matrix peptidase 1)
- PDAP1 (PDGFA associated protein 1)
- STIMATE-MUSTN1 (STIMATE-MUSTN1 readthrough)
- ZNF830 (zinc finger protein 830)
- SKA3 (spindle and kinetochore associated complex subunit 3)
- PDCL (phosducin like)
- MPHOSPH10 (M-phase phosphoprotein 10)
- PWP1 (PWP1 homolog, endonuclein)
- UVSSA (UV stimulated scaffold protein A)
- SNRNP200 (small nuclear ribonucleoprotein U5 subunit 200)
- MYCBP2 (MYC binding protein 2)
- ZEB1 (zinc finger E-box binding homeobox 1)
- WAPL (WAPL cohesin release factor)
- PRDM4 (PR/SET domain 4)
- ZC3H18 (zinc finger CCCH-type containing 18)
- SETD1B (SET domain containing 1B, histone lysine methyltransferase)
- SCNM1 (sodium channel modifier 1)
- PRCC (proline rich mitotic checkpoint control factor)
- BOD1L1 (biorientation of chromosomes in cell division 1 like 1)
- MDN1 (midasin AAA ATPase 1)
- POLR1A (RNA polymerase I subunit A)
- SUGP1 (SURP and G-patch domain containing 1)
- TOP2B (DNA topoisomerase II beta)
- DDX54 (DEAD-box helicase 54)
- RBM33 (RNA binding motif protein 33)
- MYCN (MYCN proto-oncogene, bHLH transcription factor)
- NCAPH (non-SMC condensin I complex subunit H)
- STARD13 (StAR related lipid transfer domain containing 13)
- BRD2 (bromodomain containing 2)
- BRD3 (bromodomain containing 3)
- ACBD5 (acyl-CoA binding domain containing 5)
- DEK (DEK proto-oncogene)
- PLA2G4A (phospholipase A2 group IVA)
- WDR70 (WD repeat domain 70)
- WDR75 (WD repeat domain 75)
- PRPF3 (pre-mRNA processing factor 3)
- TFIP11 (tuftelin interacting protein 11)
- IPO8 (importin 8)
- GOPC (golgi associated PDZ and coiled-coil motif containing)

Set: CK2A1
casein kinase 2, alpha 1 polypeptide. Casein kinase II is a serine/threonine protein kinase that phosphorylates acidic proteins such as casein. It is involved in various cellular processes, including cell cycle control, apoptosis, and circadian rhythm. The kinase exists as a tetramer and is composed of an alpha, an alpha-prime, and two beta subunits. The alpha subunits contain the catalytic activity while the beta subunits undergo autophosphorylation. The protein encoded by this gene represents the alpha subunit. While this gene is found on chromosome 20, a related transcribed pseudogene is found on chromosome 11. Three transcript variants encoding two different proteins have been found for this gene. [provided by RefSeq, Jul 2014] (NCBI Entrez Gene Database, 1457)
